regulation of nitrate assimilation
Arabidopsis thaliana, Gene Ontology annotations

Any process that modulates the rate, frequency, or extent of the uptake, from the environment, of nitrates, inorganic or organic salts and esters of nitric acid and the subsequent reduction of nitrate ion to other, less highly oxidized, inorganic nitrogenous substances.

Identifier: GO:0090352
Parent terms: is a regulation of small molecule metabolic process
Regulates: regulates nitrate assimilation
Aspect: biological process
Evidence codes: IMP mutant phenotype

Genes annotated directly (2):
- SIZ1 (DNA-binding protein with MIZ/SP-RING zinc finger, PHD-finger and SAP domain-containing protein): acts upstream of or within, IMP PMID:21772271
- UPM1 (urophorphyrin methylase 1): involved in, IMP PMID:29472934
